Gene set: renin activity; aldosterone
Species: Homo sapiens
Database: Harmonizome dataset GAD Gene-Disease Associations
Description: disease cluster belonging to disease group unknown (Genetic Association Database)
Set type: disease
Association: gene-disease associations curated from genetic association studies
Measurement: genetic association by data aggregation from genome-wide association and other genetic association studies

Genes (7):
ACE, ADD1, AGT, CYP11B2, GNB3, NPPA, UBA1
